# Diabetes Mellitus, New-Onset after Transplantation

Organism: Homo sapiens
Source: Rat Genome Database disease ontology annotations
Evidence codes: IMP mutant phenotype

A serious and common complication following solid organ transplantation. It is similar to type 2 diabetes mellitus, in that its pathophysiology involves insulin resistance.

Genes annotated directly (1):
- MTOR (mechanistic target of rapamycin kinase): IMP PMID:22645144

Identifier: DOID:9005290
Synonyms: new-onset diabetes after transplantation; NODAT; post-transplant diabetes mellitus; posttransplant diabetes mellitus; PTDM
Parent terms: is a diabetes mellitus
